# protein localization to cell-cell junction

Organism: Homo sapiens
Source: Gene Ontology annotations
Aspect: biological process
Evidence codes: IBA biological aspect of ancestor; IEA electronic annotation; IMP mutant phenotype; ISS sequence or structural similarity

A process in which a protein is transported to, or maintained, in a location within a cell-cell junction.

Genes annotated directly (11):
- ANK3 (ankyrin 3): involved in, ISS
- DSP (desmoplakin): involved in, IEA; ISS PMID:16917092
- CGNL1 (cingulin like 1): involved in, IMP (occurs in microvascular endothelial cell) PMID:25753039; IBA
- PAK2 (p21 (RAC1) activated kinase 2): involved in, IMP PMID:25753039
- ARHGEF18 (Rho/Rac guanine nucleotide exchange factor 18): involved in, IMP (occurs in microvascular endothelial cell) PMID:25753039
- TJP2 (tight junction protein 2): involved in, IBA
- HEPACAM (hepatic and glial cell adhesion molecule): involved in, IMP (part of axon; part of astrocyte) PMID:21419380; IBA
- TJP1 (tight junction protein 1): involved in, IMP (occurs in microvascular endothelial cell) PMID:25753039; IBA
- TJP3 (tight junction protein 3): involved in, IBA
- SPTBN4 (spectrin beta, non-erythrocytic 4): involved in, ISS; IEA
- JAK1 (Janus kinase 1): involved in, IMP (occurs in vascular associated smooth muscle cell) PMID:21679692

Further genes annotated to more specific terms (10):
- ACTB (actin beta)
- ACTG1 (actin gamma 1)
- CDH5 (cadherin 5)
- CTTN (cortactin)
- F11R (F11 receptor)
- FLNA (filamin A)
- ILDR1 (immunoglobulin like domain containing receptor 1)
- LSR (lipolysis stimulated lipoprotein receptor)
- MPP7 (MAGUK p55 scaffold protein 7)
- SCRIB (scribble planar cell polarity protein)

Identifier: GO:0150105
Parent terms: is a protein localization to cell junction
Child terms with annotated genes: protein localization to tricellular tight junction (2); protein localization to adherens junction (4); protein localization to basal ectoplasmic specialization (1); protein localization to bicellular tight junction (5)
